negative regulation of Kit signaling pathway (GO:1900235)
Homo sapiens, miEAA, GO Annotations indirect mature

microRNAs (50):
hsa-miR-1236-3p hsa-miR-1237-3p hsa-miR-124-3p hsa-miR-1248 hsa-miR-1289 hsa-miR-129-5p hsa-miR-192-5p hsa-miR-204-5p hsa-miR-211-5p hsa-miR-215-5p hsa-miR-25-3p hsa-miR-26b-5p hsa-miR-30b-5p hsa-miR-3159 hsa-miR-32-5p hsa-miR-335-5p hsa-miR-363-3p hsa-miR-367-3p hsa-miR-380-5p hsa-miR-3940-3p hsa-miR-4327 hsa-miR-4433b-3p hsa-miR-452-3p hsa-miR-4755-5p hsa-miR-4778-3p
hsa-miR-4793-3p hsa-miR-5006-3p hsa-miR-500a-3p hsa-miR-508-5p hsa-miR-5584-3p hsa-miR-563 hsa-miR-5691 hsa-miR-576-3p hsa-miR-6165 hsa-miR-623 hsa-miR-6512-3p hsa-miR-6720-5p hsa-miR-6805-3p hsa-miR-6826-3p hsa-miR-6832-3p hsa-miR-6849-3p hsa-miR-6868-3p hsa-miR-6875-3p hsa-miR-6885-3p hsa-miR-766-3p hsa-miR-767-5p hsa-miR-7703 hsa-miR-877-3p hsa-miR-92a-3p hsa-miR-92b-3p
